Organism: Xenopus laevis
Source: Alliance of Genome Resources disease annotations
Evidence codes: IEA electronic annotation

Associated genes (2):
- diaph2.S (diaphanous related formin 2 S homeolog): implicated via orthology, IEA based on DIAPH2 (Hsa)
- diaph2.L (diaphanous related formin 2 L homeolog): implicated via orthology, IEA based on DIAPH2 (Hsa)

Disease: primary ovarian insufficiency 2A
A primary ovarian insufficiency that has material basis in mutation in the DIAPH2 gene on chromosome Xq22.
Identifier: DOID:0080858
Synonyms: DIAPH2-RELATED CONDITION; POF2A; premature ovarian failure 2A
Parent terms: is a X-linked dominant disease; is a primary ovarian insufficiency
